Organism: Homo sapiens
Source: Harmonizome dataset GO Biological Process Annotations 2015
Set type: biological process

Genes (26):
- ASCL1 (achaete-scute family bHLH transcription factor 1)
- CAD (carbamoyl-phosphate synthetase 2, aspartate transcarbamylase, and dihydroorotase)
- MCM7 (minichromosome maintenance complex component 7)
- AKT1 (AKT serine/threonine kinase 1)
- STAT5B (signal transducer and activator of transcription 5B)
- COL1A1 (collagen type I alpha 1 chain)
- PAX2 (paired box 2)
- IQGAP1 (IQ motif containing GTPase activating protein 1)
- MED1 (mediator complex subunit 1)
- GAREM1 (GRB2 associated regulator of MAPK1 subtype 1)
- ZPR1 (ZPR1 zinc finger)
- MAPK1 (mitogen-activated protein kinase 1)
- MAPK3 (mitogen-activated protein kinase 3)
- EGFR (epidermal growth factor receptor)
- SOX9 (SRY-box transcription factor 9)
- EEF1A1 (eukaryotic translation elongation factor 1 alpha 1)
- BAG4 (BAG cochaperone 4)
- VIL1 (villin 1)
- DAB2IP (DAB2 interacting protein)
- PDPK1 (3-phosphoinositide dependent protein kinase 1)
- BECN1 (beclin 1)
- TPR (translocated promoter region, nuclear basket protein)
- INPP5K (inositol polyphosphate-5-phosphatase K)
- CRIPTO (cripto, EGF-CFC family member)
- PLCG1 (phospholipase C gamma 1)
- SNAI2 (snail family transcriptional repressor 2)

Set: response to epidermal growth factor
Any process that results in a change in state or activity of a cell or an organism (in terms of movement, secretion, enzyme production, gene expression, etc.) as a result of an epidermal growth factor stimulus. (Gene Ontology, GO_0070849)
Link: http://amigo.geneontology.org/amigo/term/GO:0070849
